# Alzheimer's disease

Organism: Mus musculus
Source: miEAA, MNDR mature

microRNAs (166):
mmu-miR-485-5p, mmu-miR-100-5p, mmu-miR-338-3p, mmu-miR-433-3p, mmu-miR-200a-3p, mmu-miR-455-3p, mmu-miR-151-3p, mmu-miR-376b-5p, mmu-let-7c-5p, mmu-miR-92a-3p, mmu-miR-146b-5p, mmu-miR-206-3p, mmu-miR-434-3p, mmu-miR-200c-3p, mmu-miR-501-3p, mmu-miR-101a-3p, mmu-miR-429-3p, mmu-miR-103-3p, mmu-miR-673-5p, mmu-miR-29b-3p, mmu-miR-147-3p, mmu-miR-705, mmu-let-7b-5p, mmu-miR-298-5p, mmu-miR-138-5p,
mmu-miR-22-3p, mmu-miR-129-2-3p, mmu-miR-24-3p, mmu-miR-486b-3p, mmu-miR-92b-3p, mmu-miR-330-5p, mmu-miR-5128, mmu-miR-770-3p, mmu-miR-369-3p, mmu-miR-195a-5p, mmu-miR-200b-3p, mmu-let-7a-5p, mmu-miR-146a-5p, mmu-miR-338-5p, mmu-miR-181b-5p, mmu-miR-181d-3p, mmu-miR-183-5p, mmu-miR-133a-3p, mmu-miR-181c-3p, mmu-miR-132-5p, mmu-miR-143-3p, mmu-miR-331-3p, mmu-miR-155-5p, mmu-miR-185-5p, mmu-miR-124-3p,
mmu-miR-137-3p, mmu-miR-148a-3p, mmu-miR-294-3p, mmu-miR-666-5p, mmu-miR-374b-5p, mmu-miR-543-3p, mmu-miR-27b-3p, mmu-let-7e-5p, mmu-miR-320-3p, mmu-miR-15b-5p, mmu-miR-181a-5p, mmu-miR-28a-5p, mmu-miR-26a-5p, mmu-miR-15b-3p, mmu-miR-221-5p, mmu-let-7i-5p, mmu-miR-9-5p, mmu-miR-204-5p, mmu-let-7d-5p, mmu-miR-27a-3p, mmu-miR-342-3p, mmu-miR-539-3p, mmu-miR-128-2-5p, mmu-miR-99a-5p, mmu-miR-539-5p,
mmu-miR-135a-5p, mmu-miR-328-3p, mmu-miR-409-3p, mmu-miR-489-3p, mmu-miR-98-5p, mmu-miR-1843b-3p, mmu-miR-99b-5p, mmu-miR-34a-5p, mmu-miR-1298-5p, mmu-miR-106b-5p, mmu-miR-375-3p, mmu-miR-139-5p, mmu-miR-101b-3p, mmu-miR-128-3p, mmu-miR-486a-3p, mmu-miR-107-3p, mmu-miR-20b-5p, mmu-miR-34b-3p, mmu-miR-30d-5p, mmu-miR-192-5p, mmu-miR-33-5p, mmu-miR-383-5p, mmu-miR-153-3p, mmu-miR-467a-3p, mmu-miR-29c-3p,
mmu-miR-219a-5p, mmu-miR-423-3p, mmu-miR-873a-3p, mmu-miR-449a-5p, mmu-miR-486a-5p, mmu-miR-451a, mmu-miR-361-5p, mmu-miR-132-3p, mmu-miR-29a-3p, mmu-miR-30a-5p, mmu-miR-182-5p, mmu-miR-483-3p, mmu-miR-7a-5p, mmu-miR-186-5p, mmu-miR-191-5p, mmu-miR-376b-3p, mmu-miR-671-3p, mmu-miR-1a-3p, mmu-miR-129-1-3p, mmu-miR-30c-5p, mmu-miR-188-5p, mmu-miR-187-3p, mmu-miR-32-5p, mmu-miR-20a-5p, mmu-miR-299a-5p,
mmu-miR-1983, mmu-miR-382-5p, mmu-miR-125a-5p, mmu-miR-486b-5p, mmu-miR-423-5p, mmu-miR-125b-5p, mmu-miR-211-5p, mmu-miR-134-5p, mmu-miR-7b-5p, mmu-miR-700-3p, mmu-miR-15a-5p, mmu-miR-34c-5p, mmu-miR-6540-5p, mmu-miR-181d-5p, mmu-miR-15a-3p, mmu-miR-34c-3p, mmu-let-7g-5p, mmu-miR-301b-3p, mmu-miR-10b-5p, mmu-miR-325-3p, mmu-miR-181c-5p, mmu-miR-5099, mmu-miR-133b-3p, mmu-miR-188-3p, mmu-miR-223-3p,
mmu-miR-483-5p, mmu-miR-26b-5p, mmu-miR-144-3p, mmu-miR-1249-3p, mmu-miR-194-5p, mmu-miR-466b-3p, mmu-miR-16-5p, mmu-miR-30b-5p, mmu-miR-96-5p, mmu-miR-342-5p, mmu-miR-346-5p, mmu-miR-409-5p, mmu-miR-141-3p, mmu-miR-384-3p, mmu-miR-193b-3p, mmu-miR-142a-5p
